Organism: Canis lupus familiaris
Source: Gene Ontology annotations
Aspect: biological process
Evidence codes: IBA biological aspect of ancestor; IEA electronic annotation

Genes annotated directly (1):
- FABP1: involved in, IBA; IEA

Genes annotated directly: involved in, IBA (9):
- A0A8I3PQY0
- A0A8I3Q020
- A0A8I3RXJ7
- CRABP1 (cellular retinoic acid binding protein 1)
- FABP4
- LOC100686507 (fatty acid-binding protein, adipocyte-like)
- LOC487015 (myelin P2 protein)
- RBP1 (retinol binding protein 1)
- RBP7 (retinol binding protein 7)

Genes annotated directly: involved in, IEA (4):
- CD36 (CD36 molecule)
- MFSD2A (MFSD2 lysolipid transporter A, lysophospholipid)
- SLC25A17 (solute carrier family 25 member 17)
- SLC27A3 (solute carrier family 27 member 3)

Further genes annotated to more specific terms (43):
SLC22A6, PLA2G1B, ABCD2, SLC22A1, PLA2G3, DRD2, APOE, SLC27A4, PLA2G2F, SLC27A1, PROCA1, DRD3, ACE, SLC22A2, RPS6KB1, SLC27A5, ABCD1, SLC27A6, UCP2, PLA2G5, SLCO3A1, CPT1A, PLA2G12A, DRD4, LOC119869278,
SLC22A11, SLC27A2, CPT2, SLCO4A1, NMUR2, PLA2G10, PLA2G2C, CPT1B, PLA2G12B, NOS2, LEP, SLCO2A1, FABP9, ABCD4, PLA2G2D, SLC5A8, ABCD3, PLA2G2E

GO term: fatty acid transport
The directed movement of fatty acids into, out of or within a cell, or between cells, by means of some agent such as a transporter or pore. Fatty acids are aliphatic monocarboxylic acids liberated from naturally occurring fats and oils by hydrolysis.
Identifier: GO:0015908
Parent terms: is a lipid transport; is a monocarboxylic acid transport
Child terms with annotated genes: medium-chain fatty acid transport (2); prostaglandin transport (9); long-chain fatty acid transport (35); short-chain fatty acid transport (2); fatty acid transmembrane transport (8)
